# regulation of membrane repolarization

Organism: Bos taurus
Source: Gene Ontology annotations
Aspect: biological process
Evidence codes: IBA biological aspect of ancestor; IEA electronic annotation

Any process that modulates the establishment or extent of a membrane potential in the polarizing direction towards the resting potential, usually from positive to negative.

Genes annotated directly (1):
- AKAP6 (A-kinase anchoring protein 6): involved in, IBA; IEA

Genes annotated directly: involved in, IEA (5):
- AKAP9 (A-kinase anchoring protein 9)
- KCNH2 (potassium voltage-gated channel subfamily H member 2)
- KCNJ2 (potassium inwardly rectifying channel subfamily J member 2)
- KCNQ1 (potassium voltage-gated channel subfamily Q member 1)
- NEDD4L (NEDD4 like E3 ubiquitin protein ligase)

Further genes annotated to more specific terms (9):
- ANK2 (ankyrin 2)
- CAV3 (caveolin 3)
- SCN5A (sodium voltage-gated channel alpha subunit 5)
- NPPA (natriuretic peptide A)
- RNF207 (ring finger protein 207)
- KCNA5 (potassium voltage-gated channel subfamily A member 5)
- SNTA1 (syntrophin alpha 1)
- CACNA2D1 (calcium voltage-gated channel auxiliary subunit alpha2delta 1)
- SCN4B (sodium voltage-gated channel beta subunit 4)

Identifier: GO:0060306
Parent terms: is a regulation of membrane potential; is a regulation of biological process
Regulates: regulates membrane repolarization
Child terms with annotated genes: regulation of membrane repolarization during action potential (1); regulation of cardiac muscle cell membrane repolarization (12)
